Organism: Homo sapiens
Source: Harmonizome dataset HMDB Metabolites of Enzymes
Set type: metabolite
Association: protein-metabolite associations by manual literature curation
Measurement: association by literature curation

Genes (34):
APOA1, APOA4, APOA5, APOB, APOC3, APOE, CD36, CEL, CES1, CETP, CPT1A, CPT1B, CPT2, DGAT1, DGAT2, LIPA, LIPC, LIPE, LIPF, LIPG, LPL, MGLL, MOGAT1, MOGAT2, MOGAT3,
MTTP, P4HB, PLB1, PNLIP, PNLIPRP1, PNLIPRP2, PNPLA3, PNPLA4, SLC27A1

Gene set: TG(20:3(5Z,8Z,11Z)/20:5(5Z,8Z,11Z,14Z,17Z)/20:3(5Z,8Z,11Z))
Link: http://www.hmdb.ca/metabolites/HMDB51337
